Sertoli cell differentiation
Xenopus laevis, Gene Ontology annotations

The process in which a relatively unspecialized cell acquires specialized structural and/or functional features of a Sertoli cell. A Sertoli cell is a supporting cell projecting inward from the basement membrane of seminiferous tubules.

Identifier: GO:0060008
Parent terms: is a developmental process involved in reproduction; is a epithelial cell differentiation; part of male gonad development
Aspect: biological process
Evidence codes: ISS sequence or structural similarity

Genes annotated directly (1):
- tcf21.L (transcription factor 21 L homeolog): acts upstream of or within, ISS
